asap3
Homo sapiens, Harmonizome dataset GeneRIF Biological Term Annotations

ArfGAP with SH3 domain, ankyrin repeat and PH domain 3. This gene encodes a member of a subfamily of ADP-ribosylation factor(Arf) GTPase-activating proteins that contain additional ankyrin repeat and pleckstrin homology domains. The Arf GAP domain of this protein catalyzes the hydrolysis of GTP bound to Arf proteins. The encoded protein promotes cell differentiation and migration and has been implicated in cancer cell invasion. Alternative splicing results in multiple transcript variants. [provided by RefSeq, Jan 2009] (NCBI Entrez Gene Database, 55616)

Set type: biological term
Association: gene-biological term associations from literature-supported statements describing functions of genes
Measurement: association by literature curation

Genes (3):
ACTG1, ASAP1, ASAP3
